# succinate-CoA ligase complex (GDP-forming)

Organism: Xenopus laevis
Source: Gene Ontology annotations
Aspect: cellular component
Evidence codes: IEA electronic annotation

A heterodimeric enzyme complex, usually composed of an alpha and beta chain. Functions in the TCA cycle, hydrolyzing succinyl-CoA into succinate and CoA, thereby forming GTP.

Genes annotated directly (2):
- suclg1.S (succinate-CoA ligase, alpha subunit S homeolog): part of, IEA
- suclg2.L (succinate-CoA ligase, GDP-forming, beta subunit L homeolog): part of, IEA

Identifier: GO:0045244
Synonyms: succinyl-CoA synthetase, GDP-forming
Parent terms: is a succinate-CoA ligase complex
